# GO0001649 osteoblast differentiation

Organism: Homo sapiens
Source: miEAA, miRWalk GO mature

microRNAs (95):
hsa-let-7b-5p hsa-let-7c-5p hsa-let-7e-5p hsa-let-7f-5p hsa-miR-1-3p hsa-miR-103a-3p hsa-miR-10b-5p hsa-miR-122-5p hsa-miR-1226-3p hsa-miR-124-3p hsa-miR-125b-5p hsa-miR-126-3p hsa-miR-128-3p hsa-miR-130b-3p hsa-miR-132-3p hsa-miR-133a-3p hsa-miR-135b-5p hsa-miR-138-5p hsa-miR-140-5p hsa-miR-141-3p hsa-miR-143-3p hsa-miR-145-5p hsa-miR-146a-5p hsa-miR-148a-3p hsa-miR-148b-3p
hsa-miR-149-3p hsa-miR-153-3p hsa-miR-155-5p hsa-miR-15a-3p hsa-miR-15a-5p hsa-miR-16-5p hsa-miR-17-5p hsa-miR-181a-5p hsa-miR-182-5p hsa-miR-185-5p hsa-miR-18a-5p hsa-miR-192-5p hsa-miR-193b-3p hsa-miR-199a-3p hsa-miR-199a-5p hsa-miR-19b-3p hsa-miR-200a-3p hsa-miR-203a-3p hsa-miR-204-5p hsa-miR-205-5p hsa-miR-20a-3p hsa-miR-20a-5p hsa-miR-21-5p hsa-miR-214-3p hsa-miR-215-5p
hsa-miR-218-5p hsa-miR-223-3p hsa-miR-26b-5p hsa-miR-299-5p hsa-miR-29b-3p hsa-miR-29c-3p hsa-miR-302a-3p hsa-miR-302b-3p hsa-miR-302c-3p hsa-miR-302d-3p hsa-miR-30a-3p hsa-miR-30a-5p hsa-miR-30b-5p hsa-miR-30d-5p hsa-miR-31-5p hsa-miR-320a-3p hsa-miR-324-5p hsa-miR-326 hsa-miR-331-3p hsa-miR-335-5p hsa-miR-338-3p hsa-miR-346 hsa-miR-34a-5p hsa-miR-34b-3p hsa-miR-34c-5p
hsa-miR-370-3p hsa-miR-423-5p hsa-miR-429 hsa-miR-433-3p hsa-miR-451a hsa-miR-484 hsa-miR-505-5p hsa-miR-522-3p hsa-miR-545-3p hsa-miR-615-3p hsa-miR-630 hsa-miR-637 hsa-miR-663a hsa-miR-7-5p hsa-miR-877-5p hsa-miR-9-5p hsa-miR-92a-3p hsa-miR-93-5p hsa-miR-940 hsa-miR-99a-5p
